CHAMP1 (chromosome alignment maintaining phosphoprotein 1)
Homo sapiens, ChEA3 tissue library, liver

Content: genes co-expressed with the factor in samples of this tissue

Co-expressed genes (300):
ZFP91, PAK2, ZBTB6, SYNCRIP, UBP1, FKTN, KPNA1, FBXO45, GTF3C4, RAD23B, TSLIG3B, IDE, ETF1, GSPT1, B4GALT5, MAK16, IPO7, HNRNPA3, ATMIN, ZBTB26, ZNF664, UBQLN1, CTAGE7P, MAPK6, TNKS2,
ZDHHC5, MED14, EIF3A, IPO8, RPRD1B, ABRAXAS2, NOLC1, RANBP6, ZKSCAN8, RP13-210D15.8, SLC38A2, AP2B1, PDCD6IP, RP5-1087E8.2, ATP13A3, OSGIN2, TEAD1, WDR3, DPY19L1, TMEM131, ACTR2, RABEP1, FAM120A, MCMBP, PPP2R5E,
PPP2R2A, CNTF, SMIM13, DNAJC21, ZNF146, HNRNPK, DDX42, AP3M1, KDM1B, DDX21, CHUK, ARCN1, PURB, MTX3, ZBTB21, ADNP2, PAPOLA, SEC23IP, SUZ12, TUBB8P1, ABCE1, PCYT1A, NOL11, PIP5K1A, TRIP12,
ZNF697, DCAF7, XPO4, SCYL2, CSDE1, AHCYL1, SCAF8, PTPN11, STRN, YWHAG, ICMT, PATL1, GSK3B, EIF4G3, NKRF, DHX33, FAM168B, NUP50, GTF2A1, CKAP5, EIF4G2, CSTF2T, TRIM44, MMGT1, RCOR1,
PRPS1P2, PKN2, UTP3, SNX19, DPY19L3, AP1G1, ZNF510, NUP153, TARS1, TWF1, PRKCI, SP1, KPNA4, PAICSP1, VEZF1, ZMPSTE24, GNB1, GARIN2, HS2ST1, PTBP3, IREB2, GART, SOCS4, PAICS, E2F6,
TSLIG3A, KIF1B, OSBP, RAB14, GTF2H3, NCBP1, GPR107, KPNB1, BTBD1, E2F3, SELENOI, PLAA, SRPK1, RPAP3, NUDT21, IL13RA1, SLC7A1, EIF3J, SECISBP2L, HEATR6, RTN3, GXYLT1, CNOT6, RBM26, FBXO30,
PALS1, CUL2, UBXN7, ARL5B, XPO1, ARHGEF12, ZFR, NEMP1, IKZF4, RP11-235E17.5, TSTD2, PAQR3, CTC-325H20.7, HSPA9, SERBP1, PPP3R1, KHDRBS1, PRKAA1, AGFG1, SENP1, ZNF217, TRAM2, PITPNB, ACSL3, RBM27,
TTL, XPOT, TLK2, CAPRIN1, GANAB, AKAP11, MTAP, XPO5, DDX6, H2AZ2, SEPTIN10, MTRR, NUCLEOLIN, RALGAPB, RP11-835E18.4, ANKHD1-EIF4EBP3, CNOT1, UBE3C, TASOR2, RBM12, RP11-110I1.5, PSG3, TM9SF3, SEH1L, TOP2B,
YTHDC2, TRIM36, PAFAH1B1, TCF12, C5orf24, IPO5, CSE1L, TUBB, RAB3GAP1, EPM2AIP1, RAB5A, CLTC, CHM, RIPK1, ZC3H7A, HNRNPF, PPP4R4, HP1BP3, G3BP2, UBE4A, PSG1, ZNHIT6, NCR3LG1, KCNJ5-AS1, HAUS6,
AFF4, DCAF17, USP14, AKIRIN1, TRIM37, MAT2A, EIF5, CYCSP52, RP11-12D24.6, APPBP2, RBAK, THAP12, CAB39, NF1, UBR7, PPP2CB, GARS1, NOC3L, PICALM, TOP1, CBL, SRSF1, BTF3L4, RP3-468K18.6, ZNF24,
TTI1, UBE3A, RP11-686D22.3, ZNF597, SLAIN2, OXSR1, QSER1, TAB2, TMX2P1, TFAM, PSIP1, NT5C2, TNPO1, XIAP, ADAM17, ZNF317, KLHL9, SMC1A, NUCKS1, GTF2H1, CCDC6, MED1, EFR3A, PPP6C, ARL13B,
E2F7, SLC25A46, DHX36, PSG9, AREL1, GJA3, GNA13, HECTD2, HNRNPA1P49, IFNAR1, GLYR1, CUL3, BPNT2, CDK8, AL138706.1, RPS6KB1, RMI1, NAA50, HNRNPR, FAM13B, COA7, TDG, XRN2, C5orf22, PRNP
